# Lhx2 (LIM homeobox protein 2)

Organism: Mus musculus
Source: RegNetwork

Targets (11):
Cited2, Gfap, Gmeb2, Ldb1, Ldb2, Mrtfa, Prl, Rfng, Ssbp2, Ssbp3, Tshb
